Vascular Calcification
Homo sapiens, Harmonizome dataset DisGeNET Gene-Phenotype Associations

Abnormal calcification of the vasculature. (Human Phenotype Ontology, HP_0004934)

Link: https://www.disgenet.org/browser/0/1/0/C0342649
Set type: phenotype
Association: gene-phenotype associations curated from genetic association studies
Measurement: genetic association by data aggregation from genome-wide association and other genetic association studies

Genes (231):
ABCB6, ABCC6, ACSL3, ACTB, ACVR2A, ADAM17, ADAMTS7, ADIPOQ, ADM2, AGER, AGT, AGTR2, AHSA1, AHSG, AIMP2, AKT1, ALB, ALPL, ALPP, ANKH, ANPEP, ANXA6, APEX1, APOE, AR,
ASRGL1, ATF4, ATRNL1, BECN1, BEST1, BGLAP, BMP2, BMP4, BMP7, BMPR2, BTK, C1QL3, CALCA, CALU, CAPN1, CASR, CASZ1, CBLL2, CCDC51, CCL27, CCNT1, CCNT2, CD163, CDC42, CDK9,
CDKN2A, CHRM3, CMKLR1, COMP, CORT, CRK, CRP, CTNNB1, CXCL8, CYP27B1, DAPK1, DAPK3, DDR1, DMD, DMP1, DPP4, EDN1, EDNRA, EDNRB, EFEMP1, ELN, ENPP1, ENPP3, ENTPD1, EPO,
F2, FBRS, FBXO8, FGF2, FGF21, FGF23, FGFR1, FZD4, GABPA, GAL3ST1, GALNT3, GAS6, GBA1, GDF15, GGCX, GHRH, GLA, GLYAT, GPLD1, GRAP2, GRP, GSK3A, GSK3B, GZMB, HDAC1,
HDAC4, HDAC9, HGF, HMGB1, HPSE, HSPA1A, HSPA1B, IGF1R, IKBKB, IL18, IL37, IL6, ITGA2, KDM4B, KL, KLB, LDLR, LEP, LGALS3, LOX, LPA, MAEA, MAPK1, MAPK14, MDM2,
METTL14, MGP, MICU1, MMP10, MMP2, MMP3, MOK, MSTN, MSX2, MT-CO1, MTOR, MUL1, NAT10, NAT8, NEDD4, NFE2L2, NOS3, NOTCH1, NT5E, PARP1, PCNA, PDK4, PDLIM3, PDLIM7, PECAM1,
PHACTR1, PLD1, PLD2, POLDIP2, POU1F1, PPARG, PPARGC1A, PPP1R11, PRKAA1, PRKAA2, PRKAB1, PRKCA, PRKN, PTGES, PTGS1, PTGS2, PTH, PTHLH, PTK2B, PTX3, RARRES2, RBM12, RBPJ, RCN2, REN,
RNF19A, RUNX2, RUNX3, S100A1, S100A12, S100B, SDC4, SELENOS, SERPINE1, SETD7, SFRP2, SGK1, SHMT1, SIRT1, SLC20A1, SLC20A2, SLC2A1, SLC34A1, SLC35A1, SLPI, SMAD1, SMARCA4, SNAI2, SORL1, SORT1,
SOST, SOX2, SOX9, SPP1, STS, TAGLN, TEAD1, TFPI2, THBD, TLR2, TLR4, TNF, TNFAIP3, TNFRSF11A, TNFRSF11B, TNFRSF12A, TNFRSF9, TNFSF10, TNFSF11, TP53, TRPC3, TRPM7, TSPO, UCMA, VASN,
VDR, VKORC1, WNT1, WNT5A, WNT8B, XYLT2
